# regulation of protein localization to plasma membrane

Organism: Mus musculus
Source: miEAA, miRPathDB GO Biological process mature

microRNAs (2):
mmu-miR-503-5p mmu-miR-664-3p
